# barbed-end actin filament capping (GO:0051016)

Organism: Mus musculus
Source: miEAA, GO Annotations indirect mature

microRNAs (21):
- mmu-miR-875-5p
- mmu-miR-377-3p
- mmu-miR-19b-3p
- mmu-miR-30c-5p
- mmu-miR-297a-5p
- mmu-miR-30a-5p
- mmu-miR-1843a-5p
- mmu-miR-758-3p
- mmu-let-7b-5p
- mmu-miR-149-5p
- mmu-miR-181a-5p
- mmu-miR-3474
- mmu-miR-124-3p
- mmu-miR-24-3p
- mmu-miR-17-5p
- mmu-miR-15a-5p
- mmu-miR-764-3p
- mmu-miR-329-3p
- mmu-miR-324-3p
- mmu-miR-362-3p
- mmu-miR-26a-5p
